Organism: Mus musculus
Source: miEAA, NPInter mature

microRNAs (12):
mmu-miR-139-5p, mmu-miR-200c-3p, mmu-miR-205-5p, mmu-miR-335-5p, mmu-miR-370-3p, mmu-miR-429-3p, mmu-miR-544-5p, mmu-miR-6349, mmu-miR-668-3p, mmu-miR-670-3p, mmu-miR-682, mmu-miR-7061-3p

microRNA set: D030028A08Rik
